Compounds and their targets, DrugCentral
Organism: Citrobacter gillenii

clavulanic acid: Beta-lactamase (BlaGIL-1; pIC50 8.05; enzyme)
tazobactam: Beta-lactamase (BlaGIL-1; pIC50 7.4; enzyme)
